Organism: Homo sapiens
Source: Enrichr library Virus-Host PPI P-HIPSTer 2020
Set type: human proteins that interact, or are predicted to interact, with a virus or viral protein
Resource: http://phipster.org/

Genes (37):
ARHGEF11, ARHGEF4, ARRB2, BAG3, BRCA1, CD8A, CTNNB1, DAAM1, DIAPH1, DOT1L, ENAH, EP300, EVL, EZR, FASLG, FBXO11, FMNL1, FN1, GRB2, HSPA5, LILRB1, MEX3C, MSN, NPM1, PDE4D,
PFAS, SNRPE, SRC, SRPK2, STAT1, STAT3, SUMO2, TP53, VARS1, VCAM1, WASF1, YLPM1

Gene set: Norovirus Hu/Norwalk/10054/2009/VNM protein p48 (gene: POL)
